# GO0005921 gap junction

Organism: Homo sapiens
Source: miEAA, miRWalk GO mature

microRNAs (32):
- hsa-let-7b-5p
- hsa-let-7e-5p
- hsa-miR-1-3p
- hsa-miR-100-5p
- hsa-miR-10a-5p
- hsa-miR-124-3p
- hsa-miR-125a-5p
- hsa-miR-1301-3p
- hsa-miR-155-5p
- hsa-miR-16-5p
- hsa-miR-17-5p
- hsa-miR-186-5p
- hsa-miR-18a-3p
- hsa-miR-18a-5p
- hsa-miR-192-5p
- hsa-miR-193b-3p
- hsa-miR-206
- hsa-miR-212-3p
- hsa-miR-23b-3p
- hsa-miR-26b-5p
- hsa-miR-30a-5p
- hsa-miR-324-3p
- hsa-miR-335-5p
- hsa-miR-339-5p
- hsa-miR-342-3p
- hsa-miR-421
- hsa-miR-484
- hsa-miR-615-3p
- hsa-miR-652-3p
- hsa-miR-671-3p
- hsa-miR-7-5p
- hsa-miR-92a-3p
